Gene set: Hereditary cerebellar ataxia syndrome of early onset
Species: Homo sapiens
Database: Enrichr library Rare Diseases GeneRIF ARCHS4 Predictions
Set type: genes associated with a disease
Resource: https://www.ncbi.nlm.nih.gov/gene/about-generif

Genes (200):
ABCD1, AC093642.5, ACADVL, ACIN1, ACTN4, ADAM15, AKT1, AKT1S1, AMDHD2, ANAPC2, ANKRD52, ANXA11, AP1B1, AP3D1, APEH, ARFGAP1, ATAD3A, ATP13A1, BAG6, BAX, BLTP2, BSG, CANT1, CAPN1, CARM1,
CCDC71, CD151, CDC37, CDC42BPG, CDK13, CENPB, CEP170B, CHPF2, CLASRP, CLCN7, CLPTM1, CLUH, CNOT3, COPG1, CORO1B, CPSF1, CPTP, CSNK1D, CUL7, DCAF15, DDX54, DHX37, DNM2, DPP7, DUS1L,
DVL1, EIF4G1, EPN1, ERF, ESRRA, FAAP100, FASTK, FBXL6, FBXW5, FHOD1, FLII, GAA, GAK, GANAB, GCN1, GNB2, GPAA1, GPS1, HDAC10, HDLBP, HGS, HMGXB3, HSF1, INF2, INPPL1,
INTS1, INTS11, IRAK1, ISOC2, KDM5C, KIF1C, KRIT1, LENG8, LONP1, LRFN4, LRRC14, LRRC45, LRWD1, LZTR1, MAFK, MAN1B1, MAN2C1, MAST2, MBD3, MED25, MGAT1, MGAT4B, MIB2, MICALL2, MINK1,
MOGS, MOV10, MROH1, MYBBP1A, MYO1C, NACC1, NAGLU, NCOR2, NDUFV1, NELFB, NEURL4, NFE2L1, NOC2L, NOP9, NPLOC4, NUCB1, NUMA1, OGDH, OGFR, P4HB, PCNX3, PCYT2, PES1, PFKL, PHRF1,
PIEZO1, PIGQ, PKD1P1, PLCB3, PLXNB2, POLRMT, PPP1R12C, PPP1R16A, PPP6R1, PPP6R2, PRKCSH, PRR11, PRRC2A, PSMD3, PTPA, PTPN23, RAB1B, RANGAP1, REXO1, RGP1, RHOT2, RP11-123C5.5, RP11-34P1.4, RP11-552O4.2, RP11-586E1.1,
RP11-958N24.1, RTEL1, RUSF1, SBF1, SCAF1, SCRIB, SCYL1, SDF4, SEC24C, SEC61A1, SH2B1, SH3GLB2, SIN3B, SKIC2, SLC12A4, SLC25A10, SLC38A10, SLC39A7, SLC4A2, SMG5, SND1, SNRNP70, SPATA20, SPMIP3, STRN4,
SUPT5H, SYMPK, SZT2, TAF1C, TAOK2, TBC1D9B, TMEM259, TMEM63B, TPCN1, TRAF7, TRIM28, TSC22D2, UBA1, UPF1, USP19, USP5, VARS1, WASH2P, WDR6, WDR81, XAB2, ZC3H7B, ZNF768, ZNF865, ZSWIM8
